Disease: spinal muscular atrophy with lower extremity predominant 2B
Species: Homo sapiens
Database: Alliance of Genome Resources disease annotations
Description: A spinal muscular atrophy with lower extremity predominance that is characterized by decreased fetal movements and are congenital contractures consistent with arthrogryposis multiplex congenita and that has material basis in heterozygous mutation in the BICD2 gene on chromosome 9q22.
Identifier: DOID:0070350
Synonyms: SMALED2B; spinal muscular atrophy, lower extremity-predominant, 2B, autosomal dominant; spinal muscular atrophy, lower extremity-predominant, 2B, prenatal onset, autosomal dominant; spinal muscular atrophy with lower extremity predominance 2B; spinal muscular atrophy with predominant lower extremity 2B
Parent terms: is a spinal muscular atrophy with lower extremity predominant
Evidence codes: IAGP association of genotype and phenotype

Associated genes (2):
- BICD2 (BICD cargo adaptor 2): implicated, IAGP
- MT-ND6 (mitochondrially encoded NADH dehydrogenase 6): implicated, IAGP PMID:8016139
